DNAAF4 (Homo sapiens): relations recorded in curated interaction databases

DNAAF4 interacts with BANF2 (IntAct/BioGRID) [PMID 32296183]; CALM1 (BioGRID) [PMID 27173435]; CALM2 (IntAct/BioGRID) [PMID 27173435]; CALM3 (BioGRID) [PMID 27173435]; CETN1 (IntAct/BioGRID) [PMID 28514442, 33961781]; CRACR2B (BioGRID) [PMID 26871637]; DNAAF2 (IntAct/BioGRID) [PMID 27173435]; ESR1 (BioGRID) [PMID 19423554]; EXOC5 (BioGRID) [PMID 26871637]; GABARAP (IntAct/BioGRID) [PMID 20562859]; GABARAPL1 (IntAct/BioGRID) [PMID 20562859]; GABARAPL2 (IntAct) [PMID 20562859]; GCH1 (BioGRID) [PMID 33961781]; KDM1A (IntAct/BioGRID) [PMID 23455924]; KRT13 (BioGRID) [PMID 26871637]; MAP1LC3B (IntAct) [PMID 20562859]; MAP1LC3C (IntAct) [PMID 20562859]; MCC (IntAct/BioGRID) [PMID 32296183]; NCK2 (IntAct/BioGRID) [PMID 26186194, 28514442, 33961781]; OXSM (BioGRID) [PMID 33961781]; PLPBP (BioGRID) [PMID 33961781]; SPDL1 (IntAct/BioGRID) [PMID 25416956, 26871637]; STUB1 (IntAct/BioGRID) [PMID 19423554, 26871637]; TRIM23 (BioGRID) [PMID 26871637].